Organism: Candida albicans SC5314
Source: Gene Ontology annotations
Aspect: molecular function
Evidence codes: IBA biological aspect of ancestor

Genes annotated directly (1):
- HAM1 (nucleoside triphosphate pyrophosphohydrolase): enables, IBA

GO term: ITP diphosphatase activity
Catalysis of the reaction: ITP + H2O = IMP + H+ + diphosphate.
Identifier: GO:0036220
Synonyms: inosine-5'-triphosphate pyrophosphohydrolase activity; ITP pyrophosphatase activity
Parent terms: is a nucleoside triphosphate diphosphatase activity
